GO term: COPII-coated vesicle cargo loading
Species: Aspergillus nidulans FGSC A4
Database: Gene Ontology annotations
Description: The formation of a macromolecular complex between the COPII coat proteins and proteins and/or lipoproteins that are going to be transported by the COPII vesicle to the Golgi.
Identifier: GO:0090110
Synonyms: cargo loading into COPII vesicle; cargo loading into COPII-coated vesicle; cargo selection into COPII-coated vesicle
Parent terms: is a vesicle cargo loading; is a intracellular transport; part of COPII-coated vesicle budding
Aspect: biological process
Evidence codes: IBA biological aspect of ancestor

Genes annotated directly: involved in, IBA (4):
ANIA_03080, sec23, sec24, sec31
